YwzG iModulon
Streptococcus pyogenes, iModulonDB, dataset modulome

Regulator: YwzG
Category: Uncharacterized
Overlap with the known regulon: precision 75%, recall 100%
Method: independent component analysis of an RNA expression compendium
Expression variance explained: 1.75%

Member genes:
- fruA (SP5448_06245): PTS fructose transporter subunit IIC [Carbohydrate transport and metabolism]
- ywzG (SP5448_09235): PadR family transcriptional regulator [Transcription]
- XK27_06920 (SP5448_09240): hypothetical protein [Function unknown]
- SP5448_09245: membrane protein [Function unknown]
